microRNA set: GO0071679 commissural neuron axon guidance
Species: Homo sapiens
Database: miEAA, miRWalk GO mature

microRNAs (12):
- hsa-miR-192-5p
- hsa-mir-31
- hsa-miR-93-5p
- hsa-miR-7-5p
- hsa-miR-31-5p
- hsa-miR-130b-3p
- hsa-miR-96-5p
- hsa-miR-19b-3p
- hsa-miR-124-3p
- hsa-miR-21-5p
- hsa-miR-92a-3p
- hsa-miR-98-5p
